Organism: Mus musculus
Source: Gene Ontology annotations
Aspect: cellular component
Evidence codes: ISO sequence orthology; ISS sequence or structural similarity

Genes annotated directly (1):
- Kcnab2 (potassium voltage-gated channel, shaker-related subfamily, beta member 2): located in, ISS; ISO

GO term: pinceau fiber
Dense plexus formed by the descending collaterals of cerebellar basket cells that wrap around a Purkinje cell axonal initial segment.
Identifier: GO:1990031
Parent terms: is a cellular anatomical structure; part of axon
